# cellular senescence

Organism: Homo sapiens
Source: Harmonizome dataset GO Biological Process Annotations
Set type: biological process
Association: gene-biological process associations from curated gene annotations
Measurement: association by literature curation

A cell aging process stimulated in response to cellular stress, whereby normal cells lose the ability to divide through irreversible cell cycle arrest. (Gene Ontology, GO_0090398)

Genes (28):
- BMAL1 (basic helix-loop-helix ARNT like 1)
- CALR (calreticulin)
- CDKN1A (cyclin dependent kinase inhibitor 1A)
- CDKN2A (cyclin dependent kinase inhibitor 2A)
- ECRG4 (ECRG4 augurin precursor)
- HMGA1 (high mobility group AT-hook 1)
- HMGA2 (high mobility group AT-hook 2)
- HRAS (HRas proto-oncogene, GTPase)
- ID2 (inhibitor of DNA binding 2)
- KAT6A (lysine acetyltransferase 6A)
- MAP2K1 (mitogen-activated protein kinase kinase 1)
- MAPK14 (mitogen-activated protein kinase 14)
- MAPKAPK5 (MAPK activated protein kinase 5)
- NSMCE2 (NSE2 SUMO ligase component of SMC5/6 complex)
- OPA1 (OPA1 mitochondrial dynamin like GTPase)
- PLA2R1 (phospholipase A2 receptor 1)
- PML (PML nuclear body scaffold)
- PRKCD (protein kinase C delta)
- SIRT1 (sirtuin 1)
- SMC5 (structural maintenance of chromosomes 5)
- SMC6 (structural maintenance of chromosomes 6)
- SRF (serum response factor)
- TBX2 (T-box transcription factor 2)
- TBX3 (T-box transcription factor 3)
- TERF2 (telomeric repeat binding factor 2)
- TP53 (tumor protein p53)
- ULK3 (unc-51 like kinase 3)
- WNT16 (Wnt family member 16)

Link: http://amigo.geneontology.org/amigo/term/GO:0090398
